# Slender build

Organism: Homo sapiens
Source: Enrichr library DisGeNET
Set type: genes associated with a disease
Resource: https://www.disgenet.org

Genes (15):
- WRN (WRN RecQ like helicase)
- NONO (non-POU domain containing octamer binding)
- COL6A2 (collagen type VI alpha 2 chain)
- NSDHL (NAD(P) dependent 3-beta-hydroxysteroid dehydrogenase NSDHL)
- COL6A1 (collagen type VI alpha 1 chain)
- PDE11A (phosphodiesterase 11A)
- FBN2 (fibrillin 2)
- TGFB1 (transforming growth factor beta 1)
- PDE8B (phosphodiesterase 8B)
- COL6A3 (collagen type VI alpha 3 chain)
- ACTA1 (actin alpha 1, skeletal muscle)
- NEB (nebulin)
- DNA2 (DNA replication helicase/nuclease 2)
- PRKAR1A (protein kinase cAMP-dependent type I regulatory subunit alpha)
- PRKACA (protein kinase cAMP-activated catalytic subunit alpha)
